Organism: Homo sapiens
Source: Enrichr library BioPlex 2017
Set type: proteins that physically interact with the named protein or belong to its complex
Resource: http://bioplex.hms.harvard.edu/

Genes (19):
APLNR, BSCL2, EDNRA, FZD10, GNAI2, GPR21, GPR52, GYPB, HTR3A, LYPD3, MFSD8, P2RY12, REEP5, SLC2A12, SLC6A15, TM4SF20, TPCN2, VIPR1, VIPR2

Gene list: EBP
